Organism: Caenorhabditis elegans
Source: Alliance of Genome Resources disease annotations
Evidence codes: IEA electronic annotation

Associated genes (8):
- apd-3 (AP-3 complex subunit delta;AP-3 complex subunit delta domain-containing protein): implicated via orthology, IEA based on Ap3d1 (Mmu)
- glo-1 (Ras-related protein Rab): implicated via orthology, IEA based on Rab38 (Rno)
- apb-3 (AP-3 complex subunit beta): implicated via orthology, IEA based on Ap3b1 (Mmu)
- F46H5.4 (C2 DOCK-type domain-containing protein): implicated via orthology, IEA based on Dock7 (Mmu)
- aex-6 (small monomeric GTPase): implicated via orthology, IEA based on Rab27a (Mmu), Rab27b (Mmu)
- W09G3.6 (HPS5-like beta-propeller domain-containing protein;RING-type domain-containing protein): implicated via orthology, IEA based on Hps5 (Mmu)
- aat-3 (Large neutral amino acids transporter small subunit 1): implicated via orthology, IEA based on Slc7a11 (Mmu)
- aat-1 (Large neutral amino acids transporter small subunit 1): implicated via orthology, IEA based on Slc7a11 (Mmu)

Further genes annotated to more specific terms (10):
blos-1 blos-2 ccz-1 dsbn-1 glo-2 kxd-1 M57.2 snpn-1 vps-33.1 Y73B6BL.289

Disease: platelet storage pool deficiency
Disorder characterized by a decrease or lack of platelet dense bodies in which the releasable pool of adenine nucleotides and 5HT are normally stored.
Identifier: DOID:2223
Synonyms: Acquired Storage Pool Disease; dense body defect; Familial Platelet Storage Pool Disease; platelet dense granule deficiency; Platelet granule deficiency disorder; platelet storage pool defect
Parent terms: is a blood platelet disease
Child terms with annotated genes: Hermansky-Pudlak syndrome (17)
